Relations of Homo sapiens ERFE in curated interaction databases, through Pathway Commons

ERFE interacts with ARSA (BioGRID) [PMID 33961781]; C1QTNF9B (BioGRID) [PMID 33961781]; CA6 (BioGRID) [PMID 33961781]; CLEC12B (BioGRID) [PMID 33961781]; CLK1 (BioGRID) [PMID 26167880]; DHFR2 (BioGRID) [PMID 33961781]; DPEP2 (BioGRID) [PMID 33961781]; ECEL1 (BioGRID) [PMID 33961781]; FCN3 (BioGRID) [PMID 33961781]; HHIPL1 (BioGRID) [PMID 33961781]; IL5RA (BioGRID) [PMID 33961781]; ITLN1 (BioGRID) [PMID 33961781]; KLK15 (BioGRID) [PMID 33961781]; LILRA5 (BioGRID) [PMID 33961781]; LRP1 (IntAct/BioGRID) [PMID 28514442, 33961781]; P4HA2 (BioGRID) [PMID 33961781]; PDGFRA (BioGRID) [PMID 33961781]; PI15 (BioGRID) [PMID 33961781]; PRG2 (BioGRID) [PMID 33961781]; PSCA (BioGRID) [PMID 33961781]; SDF2L1 (BioGRID) [PMID 33961781]; SFTPA2 (BioGRID) [PMID 33961781]; TCTN1 (BioGRID) [PMID 33961781]; TMEM25 (IntAct/BioGRID) [PMID 26186194, 28514442, 33961781]; TRGV3 (BioGRID) [PMID 33961781].
ERFE interacts with TRIM37 (BioGRID) [PMID 32908313]; TSHR (BioGRID) [PMID 33961781].